Organism: Bos taurus
Source: Gene Ontology annotations
Aspect: cellular component
Evidence codes: ISS sequence or structural similarity

Genes annotated directly (1):
- ACTN1 (actinin alpha 1): located in, ISS

GO term: outer dense plaque of desmosome
The desmosomal part containing plakoglobins, plakophilins, the N-termini of desmoplakins, as well as the cytoplasmic tails of the desmosomal cadherins, which together attach the plaque to the plasma membrane.
Identifier: GO:0090636
Parent terms: is a cellular anatomical structure; part of desmosome
